# Polyarticular chondrocalcinosis

Organism: Homo sapiens
Source: Human Phenotype Ontology gene annotations

Genes with this phenotype in their diseases (1):
- ANKH (ANKH inorganic pyrophosphate transport regulator): chondrocalcinosis 2 (OMIM:118600, 11/11)

Genes in whose patients this phenotype was looked for and not seen (1):
- ANKH : craniometaphyseal dysplasia, autosomal dominant (OMIM:123000, 0/2)

Identifier: HP:0005017
Parent terms: is a Chondrocalcinosis
